# Plasma cell inflammation

Organism: Homo sapiens
Source: DisGeNET, all sources
Class: Disease or Syndrome

Score below 0.1, mostly text-mined (16):
B2M, CD38, SDC1, ALB, CCND1, CD19, CD68, IL6, CXCL8, IL10, NCAM1, PCNA, TLR4, TNFSF13, MYOM2, FBLN5

UMLS: C0391861
